microRNA: mmu-miR-375-3p
Species: Mus musculus
Database: DIANA-TarBase v9

Targets supported by ELISA (1):
Mc2r

Targets supported by HITS-CLIP (1):
Sh3pxd2a

Targets supported by Luciferase Reporter Assay, Western Blot (1):
- Map3k8 (mitogen-activated protein kinase kinase kinase 8)

Targets supported by Other (3):
Ahr Insm1 Mxi1

Targets supported by Western Blot (1):
- Pomc (pro-opiomelanocortin-alpha)
